OSBPL11
Homo sapiens, Harmonizome dataset Pathway Commons Protein-Protein Interactions

oxysterol binding protein-like 11. This gene encodes a member of the oxysterol-binding protein (OSBP) family, a group of intracellular lipid receptors. Like most members, the encoded protein contains an N-terminal pleckstrin homology domain and a highly conserved C-terminal OSBP-like sterol-binding domain. [provided by RefSeq, Jul 2008] (NCBI Entrez Gene Database, 114885)

Link: http://www.ncbi.nlm.nih.gov/gene/114885
Set type: interacting protein
Association: protein-protein associations from low-throughput or high-throughput protein-protein interaction data
Measurement: association by data aggregation

Genes (481):
ABI1, ABR, ACAP2, ACSF2, ADRM1, AGK, ANAPC7, ANKFY1, ANXA6, ANXA9, AP1G1, AP1S1, AP2A1, AP2A2, AP2B1, AP2M1, AP3B1, AP3D1, AP3M1, AP3S1, APP, APPL2, ARAF, ARAP3, ARCN1,
ARF6, ARFGEF1, ARFGEF2, ARFRP1, ARHGAP1, ARHGAP17, ARHGAP18, ARHGAP8, ARHGEF1, ARHGEF10L, ARHGEF2, ARHGEF26, ARL15, ARL2, ARL5A, ARL6IP1, ARL8B, ATG3, ATP6V0C, ATP6V1A, ATP6V1B2, ATP6V1C2, ATP6V1D, ATP6V1E1, ATP6V1H,
ATR, BAIAP2, BCAP31, BIN1, BLOC1S1, BLOC1S2, BLOC1S4, BNIP1, CAB39, CALM1, CALR, CAND1, CASK, CDC23, CDC42, CDC42BPB, CDC42BPG, CDC42SE2, CDIPT, CDK1, CDK11A, CDK5, CHEK1, CHMP6, CHP1,
CIB1, CISD2, CKAP5, CLASP2, CLCN7, CLN5, CLPB, CLTA, COG3, COG4, COG5, COPB1, COPB2, COPE, COPZ1, CPLX1, CSNK1D, CSNK2A2, CTSA, CUX1, DCTN2, DGKQ, DIAPH1, DNM1L, DOCK1,
DOCK5, DOP1B, DTNBP1, DUSP3, DYNC1I2, DYNC1LI1, DYNC1LI2, DYNLL1, DYNLRB1, ECSIT, EGFR, EHD1, EHD4, ELAVL1, ELMO3, EPB41L2, EPB41L5, EPHB2, ERBB3, ERBIN, ERGIC1, ERGIC2, ERLIN2, EXOC1, EXOC2,
EXOC3, EXOC4, EXOC5, EXOC6, EXOC7, EXOC8, EXPH5, FERMT1, FGD3, FGD4, FIG4, FLII, FNBP1L, GADD45GIP1, GALC, GAPVD1, GBA1, GBF1, GCH1, GDI2, GM2A, GNA11, GNAQ, GOLGA7, GOLIM4,
GOLPH3, GOLPH3L, GOLT1B, GOPC, GOSR1, GOSR2, GPRC5A, GRTP1, GSK3B, GTPBP1, H2BC13, HAUS1, HAUS3, HAX1, HGS, HIP1, HIP1R, HLA-B, HNF4A, HOOK1, HOOK2, HTT, ILK, IRF9, IST1,
ITPK1, JAK1, KBTBD6, KHDRBS1, KIF11, KIF5B, KLC1, KLC2, KLC4, KNTC1, LAMP1, LAMP2, LAMTOR3, LANCL1, LEMD3, LIN7C, LRBA, LSG1, LYN, MAD2L1, MAP1S, MAP2K2, MAP2K3, MAP2K4, MAPK1,
MAPK13, MAPK14, MAPK3, MAPK8, MAPKAPK2, MCM2, MOB1B, MON2, MOSPD2, MTOR, MVB12A, MVP, MYO6, MYOF, NAAA, NAGLU, NAPA, NAPG, NCAPG, NCSTN, NEDD1, NEK6, NEK9, NEU1, NF1,
NF2, NIBAN2, NKIRAS2, NRAS, NSF, NUDC, OSBP, OSBPL10, OSBPL3, OSBPL8, OSBPL9, OXSR1, PACSIN2, PCTP, PCYOX1, PDCD4, PDS5A, PDS5B, PDZD8, PGAM5, PHLDA2, PHLDA3, PICK1, PIK3R1, PIK3R4,
PITPNA, PITPNM1, PLA2G4A, PLEK2, PLEKHA1, PLEKHF2, PLIN3, PMF1, PPM1B, PPP1CA, PPP2R1B, PPP2R2A, PPT1, PRKAA1, PRKAB1, PRKAG1, PRKAR2A, PRKDC, PSAP, PSEN1, PTK2, PTK2B, PTP4A1, PTPN1, PTPN6,
PTPN9, RAB13, RAB18, RAB1A, RAB1B, RAB20, RAB21, RAB25, RAB2A, RAB35, RAB3GAP2, RAB43, RAB5A, RAB5B, RAB7A, RAB8A, RAB9A, RABL2A, RAC1, RALA, RALB, RANBP1, RANGAP1, RAP1A, RAP1GDS1,
RAP2B, RB1, RBX1, REPS1, RHEB, RHOA, RHOF, RHOG, RHOT1, RHOT2, RIC8A, RIN1, RINT1, RMND1, ROCK1, RPS6KA1, RPS6KA3, RPS6KA4, RPS6KA5, RRAS, RRAS2, RSU1, RUFY1, SACM1L, SCAMP1,
SCAMP2, SCAMP3, SCAMP4, SCARB2, SCFD2, SCYL1, SDF4, SEC22B, SEC31A, SEC61A1, SEC61B, SEC61G, SEL1L, SELENBP1, SEPTIN10, SEPTIN11, SEPTIN2, SEPTIN7, SEPTIN8, SEPTIN9, SFT2D2, SGK3, SH2D3A, SH3BP1, SH3GL2,
SH3GLB1, SH3GLB2, SHD, SIGMAR1, SKP1, SLC30A9, SMAD2, SMAD4, SMC1A, SMC3, SMC4, SNAP23, SNAP29, SNAPIN, SNF8, SNTB2, SNX1, SNX12, SNX13, SNX14, SNX15, SNX17, SNX2, SNX27, SNX3,
SNX4, SNX5, SNX6, SNX7, SNX8, SNX9, SOX2, SPC25, STAM, STARD7, STAT1, STAT3, STAT5A, STAT5B, STAT6, STEAP3, STK38, STK39, STOML2, STX12, STX17, STX18, STX3, STX4, STX5,
STX7, STXBP2, STXBP3, SYK, SYNJ2BP, TAGLN2, TAOK1, TAOK3, TAP1, TAP2, TBC1D1, TBC1D10B, TBC1D15, TBC1D17, TBC1D4, TBC1D9B, TELO2, TERF2, TGFBRAP1, TJP2, TLN1, TM9SF1, TMED1, TNFAIP8, TNK1,
TRAPPC3, TRAPPC4, TRAPPC5, TRIM28, TRIP10, TSC1, TSG101, TTC19, TTI1, TUBGCP2, TXLNA, UBC, UNC93B1, URGCP, USE1, USO1, USP9X, VAC14, VAMP3, VAPA, VAPB, VASP, VPS11, VPS16, VPS18,
VPS25, VPS26A, VPS28, VPS29, VPS33A, VPS33B, VPS35, VPS36, VPS37B, VPS39, VPS45, VPS51, VPS52, VRK1, VTA1, WASH2P, WASHC4, WASHC5, WDFY1, WDFY3, WDR44, WLS, WRAP73, XPO4, XPO7,
XPOT, YIF1A, YKT6, ZFPL1, ZW10, ZWILCH
